# Mercury poisoning

Organism: Homo sapiens
Source: Enrichr library Rare Diseases AutoRIF Gene Lists
Set type: genes associated with a disease
Resource: https://amp.pharm.mssm.edu/geneshot/

Genes (219):
SCD, MALL, LDLR, VDR, GPI, PRKN, BSG, DDT, ANG, RIDA, C5, SLC39A8, UNG, BOLL, SRI, LARS1, HSPA1B, KLF9, HSPA1A, BCL2L1, UROD, MBP, RRN3, ALAD, SP2,
MAP3K5, MT2A, C6, IVL, CYP3A4, CASP3, CCL2, LSS, BDNF, MAK, DTNB, ITPKC, VIT, PON1, CYP2E1, PTPN1, INS, CDKN1A, GPT, NPS, TANK, SRC, RYR1, CPD, RYR2,
SRM, NFE2L2, HSPA1L, HIRA, APP, GAPDH, APOE, MIP, G6PD, AGT, UST, PLA2G4A, MARCO, GSTT1, MT1M, RHOA, AIP, PON2, INHA, PRL, CARS1, PAH, KEAP1, RHD, UROS,
FRY, HBM, NRM, CREB1, ABR, KLF4, DAP, HEYL, DPT, HEBP1, GALE, GLRX, POMC, SYN1, HTT, CAD, CCS, ACD, TARS1, IGF1, PRCP, POR, FOS, IL18, CPOX,
B2M, BLM, POLI, CDA, GAN, ERG, NGF, TF, RHO, BAD, NPHS2, S100A9, PTGS2, CD2, ANO2, LAMB2, MPG, C3, CFTR, MMD, BAX, CAV3, HPR, COIL, COMT,
VIP, CXCL10, STRADA, IDE, GSTA1, PSD, SIRT1, CAPS, S100B, RAN, HGS, CHAT, NPL, NAPA, TTPA, CRP, KY, SLC6A4, SLC30A10, CA2, NRK, GSTM1, CDC42, OTC, MAG,
LYN, WT1, GAL, CTNS, INA, NQO1, ARC, EDN1, ITCH, POLE, CCR2, MAL, CFP, KIT, MARS1, NUMB, CBLIF, DDC, CHIA, CYP3A5, CCL4, HMOX1, IL13, NES, ATM,
DBH, REN, TDH, GCLM, TNF, HSPB1, MTOR, GFAP, AIDA, BCR, ARG2, HP, PDCL2, NPHS1, ICAM1, UBC, TRH, NOS3, TXNRD1, PLAA, RET, SLC7A11, PLCE1, EGFR, ECD,
RAC1, PI3, RYR3, PON3, CYP1A1, PTN, TOX, PCNT, LPO, GSTP1, CAMK2A, CAST, CHAD, PEG3, CD4, PALM, PLSCR1, CBS, GLA
